Organism: Mus musculus
Source: Mouse Genome Informatics, Mammalian Phenotype annotations of single-gene genotypes

Genes whose perturbation gives this phenotype (2):
- Shh (sonic hedgehog signaling molecule): Shh<tm1(EGFP/cre)Cjt>/Shh<tm1(EGFP/cre)Cjt> PMID:28432216
- Sox17 (SRY (sex determining region Y)-box 17): Sox17<tm1Ysk>/Sox17<+> PMID:28432216

Phenotype: abnormal gallbladder smooth muscle morphology
any structural anomaly of the layer of loose smooth muscle bundles (tunica muscularis) located beneath the mucosa of the gallbladder wall and composed of fibers that are not arranged in distinct layers but lie in circular, longitudinal, and oblique directions; when these fibers contract, the gallbladder’s contents are released through the cystic duct into the bile duct and eventually emptied into the duodenum to aid in the digestion of fats
Identifier: MP:0031021
Parent terms: is a abnormal smooth muscle morphology; is a abnormal gallbladder morphology
